Organism: Homo sapiens
Source: Rat Genome Database disease ontology annotations
Evidence codes: EXP inferred from experiment; IAGP association of genotype and phenotype

Genes annotated directly (1):
- KRT1 (keratin 1): EXP from CTD; IAGP from ClinVar; IAGP from OMIM; 1 more

Disease: Ichthyosis Hystrix, Curth Macklin Type
Four genetic disorders of keratinization are known to have a structural defect of tonofibrils. In the Curth-Macklin form of ichthyosis hystrix (IHCM), concentric unbroken shells of abnormal tonofilaments form around the nucleus. IHCM is caused by heterozygous mutation in the KRT1 gene (139350) on chromosome 12q13. (OMIM)
Identifier: DOID:9002744
Synonyms: ICHTHYOSIS HYSTRIX OF CURTH-MACKLIN; IHCM
Parent terms: is a seborrheic dermatitis; is a Ichthyosis Hystrix
